Organism: Homo sapiens
Source: ChEA3 tissue library, osteoblast
Content: genes co-expressed with the factor in samples of this tissue

Co-expressed genes (300):
DNAH1, USP35, SLC16A4, N4BP2L2, EFHC1, RUFY3, NHLRC3, TP53BP1, ABCA7, WDR27, PARGP1, ANKRD10, AGO4, CTC1, NPIPB4, RP11-632K20.7, POLR1HASP, TBCK, SCART1, EPN3, RAB11FIP1P1, BBS2, SPG11, TMEM67, PFN1P2,
DCDC2B, UBN2, MLH3, ZNF91, ANKRD36, CPLANE1, CLIP4, GS1-124K5.2, UBE2Q2P1, NBPF12, ESR1, DST, TTC14, CARF, ZNF333, ATM, FGF14, PCNX2, ANKHD1, CREBRF, INPP5B, SZT2, ZNF780B, RNPC3, FBXW7,
ZNF808, ZNF224, ZNF160, TEP1, ZNF841, PDXDC2P, UBR4, SELENOP, RP11-188C12.2, RALGAPA1, TTC34, IFT80, TTBK2, PEX1, SGSM2, IFT172, DOP1A, PCMTD1, STAG3, AC024560.3, HECTD4, SCAND2P, ALPK1, AL354822.1, BLTP1,
DENND4C, CSPG4P10, FBXO25, LRRC37A2, CROCCP3, LINC01347, MPDZ, ZNF493, RP11-274B21.1, SLC25A27, PHYKPL, SNX13, ASAP3, ATOSA, ANKRD36B, KLHL3, ZNF875, SCYL3, VPS8, HPS4, ZNF37BP, ANAPC4, SNX14, RABL2A, BCAS3,
TCP11L2, PLEKHH2, ZFP90, RUFY1, LRRC37A3, ZNF417, GCSAML, CCDC144BP, ZNF836, BTBD8, ACSS3, ADAM17, TSC1, ZNF44, ZNF638, RP11-1023L17.1, N4BP2L1, KRIT1, DMXL1, RIMKLBP2, MKLN1, PLEKHM1P1, CEPT1, ZNF667, VMAC,
WDR11, PMS2P3, BRWD1, WDFY3, ENOSF1, EFCAB13, ERCC5, ZBTB44, ZBTB20, RP11-317B17.4, CEP95, AASDH, MZF1, JMY, AF011889.5, CCDC180, TK2, FCSK, BBS1, FMO5, ZBTB37, VPS13D, CYP39A1, LRP2BP, CUL9,
ERMAP, AP000769.1, DDHD1, POLI, PTTG1IP, TP53INP1, TTN, LRBA, STAG3L5P, ATG14, RCOR3, ZNF717, KIF27, PCNX4, LONP2, ARNT, ERMARD, DENND4A, VWA8, SWT1, FBXL20, RBL2, VPS50, CATSPERE, AASS,
VMP1, KLHL36, DGLUCY, SNED1, PSD3, SPATA18, DYRK1A, WASH5P, DDX18P1, SPATA20, BICC1, XRN1, SLC49A4, PARP6, TMEM106B, FBXO32, TOGARAM1, ZNF33A, GPT, CDK13, CSPG4P12, ME3, ZNF529, BMS1P2, IFT140,
CREBL2, PAN3, ZNF528, ZNF606, PSEN1, ANKRD36C, CTBP2P8, BCLAF3, HSPE1P26, CLLU1, PTEN, HIPK3, POLN, DPYD, MINDY4, CRY2, RP11-848P1.9, CERT1, RRN3P1, OGT, HYDIN2, EPS15, CFI, RB1CC1, ZNF75A,
STAT2, SH3YL1, BAZ2B, SREBF1, OSBPL3, NEIL1, RP4-777O23.3, BMS1P1, ZKSCAN8, TRPM7, KMT2C, UBR2, KANSL1L, KCTD18, UBAP1L, TBL1XR1, RRAGB, EFCAB7, SETX, TAS1R3, CEP162, MON2, FABP2, FBXL2, SLC4A10,
UVSSA, ZNF441, CD160, EFCAB6, RP11-33B1.1, PTPRVP, VPS41, POFUT3, AMT, BMS1P4, AFTPH, KDM4C, CFL1P1, MAP3K4, TIGD1, LONRF2P1, CENPC, VPS13B, RP11-295P9.13, PTPN20, GAB1, SAMTOR, GOLM2, TECRL, DHX40,
DNAI4, HBP1, ZNF436, CHAD, ERV3-1, MAPK10, NEK11, EXOC4, ANKAR, ZNF225, KLHL24, ADGB, RNF213, RPL6P12, ZFYVE28, PDE1C, SUPT7L, SLC30A7, DENND6B, WDR19, TPMTP2, UBE2FP2, ALOX12, CKMT2, AC159540.14

Transcription factor: ZNF701 (zinc finger protein 701)
